Organism: Homo sapiens
Source: Enrichr library lncHUB lncRNA Co-Expression
Set type: genes whose expression correlates most with the named gene across public RNA-seq samples
Resource: https://amp.pharm.mssm.edu/lnchub/

Genes (100):
- AFAP1L2 (actin filament associated protein 1 like 2)
- AFF1 (ALF transcription elongation factor 1)
- AKT2 (AKT serine/threonine kinase 2)
- ANKS6 (ankyrin repeat and sterile alpha motif domain containing 6)
- BEND7 (BEN domain containing 7)
- BMP8A (bone morphogenetic protein 8a)
- C16orf46 (chromosome 16 open reading frame 46)
- C22orf39 (chromosome 22 open reading frame 39)
- CC2D2B (coiled-coil and C2 domain containing 2B)
- CCDC30 (coiled-coil domain containing 30)
- CITED2 (Cbp/p300 interacting transactivator with ED-rich tail 2)
- CLIC3 (CLIC family member 3)
- CLN5 (CLN5 lysosomal BMP synthase)
- CPQ (carboxypeptidase Q)
- CRYBG3 (crystallin beta-gamma domain containing 3)
- DIO1 (iodothyronine deiodinase 1)
- DIO2 (iodothyronine deiodinase 2)
- DNAH7 (dynein axonemal heavy chain 7)
- DRC11 (dynein regulatory complex subunit 11)
- DUOX1 (dual oxidase 1)
- DUOX2 (dual oxidase 2)
- DUOXA1 (dual oxidase maturation factor 1)
- EFCAB13 (EF-hand calcium binding domain 13)
- EGR2 (early growth response 2)
- FOXE1 (forkhead box E1)
- FRMD4B (FERM domain containing 4B)
- FSCN2 (fascin actin-bundling protein 2, retinal)
- GAL3ST3 (galactose-3-O-sulfotransferase 3)
- GLIS3 (GLIS family zinc finger 3)
- GOLGA8A (golgin A8 family member A)
- GOLGA8B (golgin A8 family member B)
- HHEX (hematopoietically expressed homeobox)
- HIRA (histone cell cycle regulator)
- ID4 (inhibitor of DNA binding 4)
- IL15 (interleukin 15)
- INPP5J (inositol polyphosphate-5-phosphatase J)
- ITSN2 (intersectin 2)
- IYD (iodotyrosine deiodinase)
- KANSL1L (KAT8 regulatory NSL complex subunit 1 like)
- KCNJ15 (potassium inwardly rectifying channel subfamily J member 15)
- KCNJ16 (potassium inwardly rectifying channel subfamily J member 16)
- KIF27 (kinesin family member 27)
- KLHL14 (kelch like family member 14)
- LCN12 (lipocalin 12)
- LDHAL6B (lactate dehydrogenase A like 6B)
- LIPG (lipase G, endothelial type)
- LPCAT2 (lysophosphatidylcholine acyltransferase 2)
- LRRC2 (leucine rich repeat containing 2)
- MROH1 (maestro heat like repeat family member 1)
- MSANTD2 (Myb/SANT DNA binding domain containing 2)
- MTCH1 (mitochondrial carrier 1)
- MUC15 (mucin 15, cell surface associated)
- NFAT5 (nuclear factor of activated T cells 5)
- NKX2-1 (NK2 homeobox 1)
- NPNT (nephronectin)
- NT5C2 (5'-nucleotidase, cytosolic II)
- OR2A1 (olfactory receptor family 2 subfamily A member 1)
- OR2A42 (olfactory receptor family 2 subfamily A member 42)
- OTOS (otospiralin)
- PAPOLG (poly(A) polymerase gamma)
- PAX8 (paired box 8)
- PBX4 (PBX homeobox 4)
- PDE8B (phosphodiesterase 8B)
- PKHD1L1 (PKHD1 like 1)
- PLA2R1 (phospholipase A2 receptor 1)
- PLPP3 (phospholipid phosphatase 3)
- PPP1R13B (protein phosphatase 1 regulatory subunit 13B)
- PPP1R14C (protein phosphatase 1 regulatory inhibitor subunit 14C)
- PPP1R21 (protein phosphatase 1 regulatory subunit 21)
- PRTG (protogenin)
- PTPN4 (protein tyrosine phosphatase non-receptor type 4)
- RAPGEF3 (Rap guanine nucleotide exchange factor 3)
- RBMS2 (RNA binding motif single stranded interacting protein 2)
- RGL3 (ral guanine nucleotide dissociation stimulator like 3)
- RGPD6 (RANBP2 like and GRIP domain containing 6)
- RIOX2 (ribosomal oxygenase 2)
- RNPC3 (RNA binding region (RNP1, RRM) containing 3)
- RSPH6A (radial spoke head 6 homolog A)
- SLC25A29 (solute carrier family 25 member 29)
- SLC26A4 (solute carrier family 26 member 4)
- SLC26A7 (solute carrier family 26 member 7)
- SLC4A5 (solute carrier family 4 member 5)
- SLC5A3 (solute carrier family 5 member 3)
- SNX5 (sorting nexin 5)
- ST6GAL2 (ST6 beta-galactoside alpha-2,6-sialyltransferase 2)
- SYNE2 (spectrin repeat containing nuclear envelope protein 2)
- TG (thyroglobulin)
- TMEM243 (transmembrane protein 243)
- TMEM50B (transmembrane protein 50B)
- TPMT (thiopurine S-methyltransferase)
- TPO (thyroid peroxidase)
- TRMT9B (tRNA methyltransferase 9B (putative))
- TSGA10 (testis specific 10)
- TSHR (thyroid stimulating hormone receptor)
- WSCD2 (WSC domain sialate O sulfotransferase 2)
- ZBED2 (zinc finger BED-type containing 2)
- ZNF148 (zinc finger protein 148)
- ZNF19 (zinc finger protein 19)
- ZNF518A (zinc finger protein 518A)
- ZNF804B (zinc finger protein 804B)

Set: PAX8-AS1
